Phenotype: Duplication of the proximal phalanx of the hallux
Species: Homo sapiens
Database: Human Phenotype Ontology gene annotations
Description: Partial or complete duplication of the proximal phalanx of big toe.
Identifier: HP:0010093
Synonyms: Duplication of the innermost bone of big toe
Parent terms: is a Abnormal morphology of the proximal phalanx of the hallux; is a Duplication of phalanx of hallux; is a Duplication of middle phalanx of toe

Genes with this phenotype in their diseases (1):
- RAB23 (RAB23, member RAS oncogene family): RAB23-related Carpenter syndrome (OMIM:201000)
